Disease: hereditary spastic paraplegia 11
Species: Xenopus laevis
Database: Alliance of Genome Resources disease annotations
Description: A hereditary spastic paraplegia that has material basis in mutation in the SPG11 gene on chromosome 15q21.
Identifier: DOID:0110764
Synonyms: autosomal recessive spastic paraplegia 11; autosomal recessive spastic paraplegia complicated with thin corpus callosum; autosomal recessive spastic paraplegia type 11; autosomal recessive spastic paraplegia with mental impairment and thin corpus callosum; Hsp-Tcc; Nakamura-Osame syndrome
Parent terms: is a autosomal recessive disease; is a intellectual disability; is a syndrome; is a hereditary spastic paraplegia; is a Agenesis of Corpus Callosum
Evidence codes: IEA electronic annotation

Associated genes (1):
- spg11.L (SPG11, spatacsin vesicle trafficking associated L homeolog): implicated via orthology, IEA based on SPG11 (Hsa)
